# increased sinoatrial node size

Organism: Mus musculus
Source: Mouse Genome Informatics, Mammalian Phenotype annotations of single-gene genotypes

increase in the average size of the sinoatrial node

Genes whose perturbation gives this phenotype (1):
- Mef2c (myocyte enhancer factor 2C): Mef2c<tm1.1Jjs>/Mef2c<tm1.1Jjs> PMID:16106363

Identifier: MP:0031545
Synonyms: enlarged SA node; enlarged SAN; enlarged sinoatrial node; increased SA node size
Parent terms: is a abnormal sinoatrial node morphology
